Organism: Homo sapiens
Source: Enrichr library Reactome 2022
Set type: genes taking part in a curated pathway
Resource: https://reactome.org/download-data

Genes (31):
AGO3, HDAC2, TBL1X, TBL1XR1, TNRC6B, SLC6A4, HIPK2, NCOR2, AGO4, CAMK4, HDAC3, CREB1, HDAC1, AGO1, CAMK2G, NCOR1, TNRC6A, AURKB, PRKCA, CAMK2A, FOXG1, CAMK2B, AGO2, LBR, TNRC6C,
MECP2, CALM1, SIN3A, CAMK2D, MOV10, GPS2

Set: Regulation Of MECP2 Expression And Activity R-HSA-9022692
